# GO0045639 positive regulation of myeloid cell differentiation

Organism: Homo sapiens
Source: miEAA, miRWalk GO mature

microRNAs (33):
hsa-miR-374b-5p hsa-miR-21-5p hsa-miR-183-5p hsa-miR-92a-3p hsa-miR-877-3p hsa-miR-148a-3p hsa-miR-484 hsa-miR-98-5p hsa-miR-340-5p hsa-miR-141-3p hsa-miR-196a-5p hsa-miR-34b-3p hsa-miR-34a-5p hsa-miR-652-3p hsa-miR-130b-3p hsa-miR-19b-3p hsa-miR-200c-3p hsa-miR-22-3p hsa-let-7g-5p hsa-miR-26b-5p hsa-miR-100-5p hsa-let-7b-5p hsa-miR-18a-3p hsa-let-7e-5p hsa-miR-130a-3p
hsa-miR-375-3p hsa-miR-181d-5p hsa-miR-524-5p hsa-miR-193b-3p hsa-miR-124-3p hsa-miR-148b-3p hsa-miR-328-3p hsa-miR-19a-3p
